Organism: Homo sapiens
Source: Harmonizome dataset LOCATE Curated Protein Localization Annotations
Set type: cellular component
Association: protein-cellular component associations from low-throughput or high-throughput protein localization assays
Measurement: association by data aggregation

Genes (26):
DYRK1A, ELL, SOX6, RBM15, DDX3X, RBM39, ZC3H13, CCNL2, CRYAB, NUAK2, TFIP11, MAEA, SRY, MBD1, PPHLN1, ATPAF2, SF3B1, SPRTN, GLIS2, NSRP1, AKAP17A, CHPF, CCNL1, CXXC1, PPIH,
CRNKL1

Gene list: nucleoplasm part
Any constituent part of the nucleoplasm, that part of the nuclear content other than the chromosomes or the nucleolus. (Gene Ontology, GO_0044451)
Link: http://locate.imb.uq.edu.au/searchpages/HumanGO:0044451.shtml
